# ACSL4

Organism: Homo sapiens
Source: miEAA, NPInter mature

microRNAs (138):
- hsa-miR-655-3p
- hsa-miR-1278
- hsa-miR-548l
- hsa-miR-520g-3p
- hsa-miR-369-3p
- hsa-miR-5195-3p
- hsa-miR-4255
- hsa-miR-623
- hsa-miR-1323
- hsa-miR-181a-3p
- hsa-miR-454-3p
- hsa-miR-548j-5p
- hsa-miR-15b-3p
- hsa-miR-1827
- hsa-miR-18a-3p
- hsa-miR-944
- hsa-miR-630
- hsa-miR-609
- hsa-miR-186-3p
- hsa-miR-663b
- hsa-miR-506-3p
- hsa-miR-26b-3p
- hsa-miR-150-3p
- hsa-miR-2054
- hsa-miR-424-3p
- hsa-miR-875-3p
- hsa-miR-302d-3p
- hsa-miR-195-3p
- hsa-miR-520h
- hsa-miR-873-5p
- hsa-miR-200b-3p
- hsa-miR-377-3p
- hsa-miR-543
- hsa-miR-2278
- hsa-miR-129-2-3p
- hsa-miR-522-3p
- hsa-miR-188-3p
- hsa-miR-323a-3p
- hsa-miR-200c-3p
- hsa-miR-548a-5p
- hsa-miR-2114-3p
- hsa-miR-205-3p
- hsa-miR-142-3p
- hsa-miR-523-3p
- hsa-miR-1236-3p
- hsa-miR-34a-3p
- hsa-miR-4287
- hsa-miR-517-5p
- hsa-miR-448
- hsa-miR-3169
- hsa-miR-938
- hsa-miR-7-2-3p
- hsa-miR-26a-1-3p
- hsa-miR-9-3p
- hsa-miR-145-3p
- hsa-miR-374a-3p
- hsa-miR-204-5p
- hsa-miR-211-5p
- hsa-miR-3065-3p
- hsa-miR-22-3p
- hsa-miR-200a-3p
- hsa-miR-3163
- hsa-miR-1284
- hsa-miR-15a-3p
- hsa-miR-519a-3p
- hsa-miR-125b-2-3p
- hsa-miR-301b-3p
- hsa-miR-548k
- hsa-miR-3173-3p
- hsa-miR-556-3p
- hsa-miR-520c-3p
- hsa-miR-526a-5p
- hsa-miR-548c-3p
- hsa-miR-486-3p
- hsa-miR-513b-5p
- hsa-miR-371a-3p
- hsa-miR-548d-3p
- hsa-miR-4273
- hsa-miR-224-3p
- hsa-miR-4277
- hsa-miR-4269
- hsa-miR-491-3p
- hsa-miR-449a
- hsa-miR-940
- hsa-miR-544a
- hsa-miR-3144-3p
- hsa-miR-106a-3p
- hsa-miR-148b-3p
- hsa-miR-374b-3p
- hsa-miR-181b-5p
- hsa-miR-449b-3p
- hsa-miR-181c-3p
- hsa-miR-4262
- hsa-miR-578
- hsa-miR-559
- hsa-miR-378a-5p
- hsa-miR-3140-3p
- hsa-miR-34c-3p
- hsa-miR-548b-3p
- hsa-miR-650
- hsa-miR-375-3p
- hsa-miR-497-3p
- hsa-miR-548w
- hsa-miR-518e-3p
- hsa-miR-1256
- hsa-miR-182-3p
- hsa-miR-518d-3p
- hsa-miR-3143
- hsa-miR-2053
- hsa-miR-519b-3p
- hsa-miR-513a-3p
- hsa-miR-548i
- hsa-miR-16-1-3p
- hsa-miR-1303
- hsa-miR-4263
- hsa-miR-1297
- hsa-miR-144-3p
- hsa-miR-519c-3p
- hsa-miR-124-3p
- hsa-miR-181d-5p
- hsa-miR-380-3p
- hsa-miR-106b-3p
- hsa-miR-577
- hsa-miR-485-3p
- hsa-miR-302b-3p
- hsa-miR-26a-2-3p
- hsa-miR-496
- hsa-miR-301a-3p
- hsa-miR-3145-3p
- hsa-miR-3168
- hsa-miR-590-3p
- hsa-miR-586
- hsa-miR-518f-3p
- hsa-miR-548p
- hsa-miR-3148
- hsa-miR-297
- hsa-miR-548h-5p
- hsa-miR-629-3p
